Mitochondrial DNA Depletion Syndrome, MNGIE Type
Rattus norvegicus, Rat Genome Database disease ontology annotations

Identifier: DOID:9001263
Synonyms: MEPOP; mitochondrial neurogastrointestinal encephalopathy; MNGIE; MNGIE phenotype; MNGIE syndrome; myoneurogastrointestinal encephalopathy syndrome
Parent terms: is a mitochondrial DNA depletion syndrome
Child terms with annotated genes: mitochondrial DNA depletion syndrome 8b (2); mitochondrial DNA depletion syndrome 20 (1); mitochondrial DNA depletion syndrome 1 (2); mitochondrial DNA depletion syndrome 4B (1); mitochondrial DNA depletion syndrome 8A (4)
Evidence codes: ISO sequence orthology

Genes annotated directly (2):
- Polg (DNA polymerase gamma, catalytic subunit): ISO from ClinVar PMID:11555352
- Tymp (thymidine phosphorylase): ISO from ClinVar PMID:10852545

Further genes annotated to more specific terms (3):
- Ncaph2 (non-SMC condensin II complex, subunit H2)
- Lig3 (DNA ligase 3)
- Rrm2b (ribonucleotide reductase regulatory TP53 inducible subunit M2B)
